microRNA set: FGF10
Species: Homo sapiens
Database: miEAA, miRTarBase mature

microRNAs (26):
- hsa-miR-1283
- hsa-miR-1305
- hsa-miR-186-3p
- hsa-miR-1915-5p
- hsa-miR-2115-5p
- hsa-miR-216b-5p
- hsa-miR-335-3p
- hsa-miR-335-5p
- hsa-miR-3671
- hsa-miR-3977
- hsa-miR-4421
- hsa-miR-4705
- hsa-miR-4762-5p
- hsa-miR-502-5p
- hsa-miR-511-5p
- hsa-miR-516a-3p
- hsa-miR-516b-3p
- hsa-miR-5699-3p
- hsa-miR-607
- hsa-miR-6748-3p
- hsa-miR-6826-5p
- hsa-miR-6830-3p
- hsa-miR-6841-3p
- hsa-miR-7152-5p
- hsa-miR-7162-5p
- hsa-miR-7705
